Organism: Rattus norvegicus
Source: Alliance of Genome Resources disease annotations
Evidence codes: IEA electronic annotation

Associated genes (4):
- Efhc1 (EF-hand domain containing 1): implicated via orthology, IEA based on EFHC1 (Hsa); IEA based on Efhc1 (Mmu)
- Prkd1 (protein kinase D1): implicated via orthology, IEA based on Prkd1 (Mmu)
- Brd2 (bromodomain containing 2): implicated via orthology, IEA based on BRD2 (Hsa)
- Clcn2 (chloride voltage-gated channel 2): implicated via orthology, IEA based on CLCN2 (Hsa)

Further genes annotated to more specific terms (1):
Cilk1

Disease: juvenile myoclonic epilepsy
A adolescence-adult electroclinical syndrome that is characterized by brief, involuntary twitching of a muscle or a group of muscles (myoclonus) early in the morning with onset between 12 and 18 years.
Identifier: DOID:4890
Synonyms: Adolescent Myoclonic Epilepsies; Adolescent Myoclonic Epilepsy; EJM; impulsive petit mal; Impulsive Petit Mal Epilepsy; Janz Impulsive Petit Mal
Parent terms: is a adolescence-adult electroclinical syndrome; is a Myoclonic Epilepsies
Child terms with annotated genes: juvenile myoclonic epilepsy 10 (1)
